death domain binding
Xenopus laevis, Gene Ontology annotations

Binding to a death domain of a protein. The death domain (DD) is a homotypic protein interaction module composed of a bundle of six alpha-helices. DD bind each other forming oligomers. Some DD-containing proteins are involved in the regulation of apoptosis and inflammation through their activation of caspases and NF-kappaB.

Identifier: GO:0070513
Parent terms: is a protein domain specific binding
Aspect: molecular function
Evidence codes: IEA electronic annotation

Genes annotated directly (1):
- cradd.2.S (CASP2 and RIPK1 domain containing adaptor with death, gene 2 S homeolog): enables, IEA
